Organism: Canis lupus familiaris
Source: Gene Ontology annotations
Aspect: biological process
Evidence codes: IEA electronic annotation

Genes annotated directly (1):
- IDS (iduronate 2-sulfatase): involved in, IEA

Further genes annotated to more specific terms (183):
A0A8I3MEA4, A0A8I3MHN8, A0A8I3MKR6, A0A8I3ML02, A0A8I3MN01, A0A8I3MNX6, A0A8I3N1E7, A0A8I3N362, A0A8I3N486, A0A8I3N5H2, A0A8I3N6A4, A0A8I3NBV4, A0A8I3NMM1, A0A8I3NQC7, A0A8I3NSX3, A0A8I3P2H8, A0A8I3P3Q2, A0A8I3P4M1, A0A8I3P6L0, A0A8I3P771, A0A8I3P8C1, A0A8I3P8S6, A0A8I3PG32, A0A8I3PH64, A0A8I3PHH5,
A0A8I3PS87, A0A8I3PT58, A0A8I3PZE8, A0A8I3Q7R7, A0A8I3QBL2, A0A8I3QPR4, A0A8I3RTT0, A0A8I3RUK5, A0A8I3RXP1, A0A8I3S0H7, A0A8I3S562, A0A8I3S9R2, ADA, ADAMTS12, ADAMTS20, ADAMTS4, ADPGK, ALDH1A1, ALDOA, ALDOB, ALDOC, AMDHD2, AOAH, BPGM, CEMIP2,
CHI3L1, CHIA, CTBS, CTSV, DCTPP1, DERA, DPYS, DUT, EDEM2, EDEM3, ENO1, ENO2, ENO3, ENO4, ENPP4, ENTPD1, ENTPD4, ENTPD5, ENTPD6, ENTPD7, FBXO17, FBXO2, FBXO27, FBXO44, FBXO6,
FUCA1, FUCA2, GALC, GALNS, GAPDH, GAPDHS, GBA1, GBA2, GBA3, GCK, GLA, GLB1, GM2A, GNPDA1, GNPDA2, GNS, GPC1, GPD1, GPD1L, GPI, GUSB, HEXA, HEXB, HGSNAT, HK1,
HK2, HK3, HKDC1, HMMR, HPRT1, HPSE, HYAL1, HYAL4, HYAL6, IDUA, ITPA, LOC100683724, LOC100684571, LOC100688969, LOC102151775, LOC102154094, LOC106558049, LOC106558132, LOC106559724, LOC106560188, LOC119877479, LOC119879134, LOC477441, LOC481849, LYG1,
LYG2, LYVE1, MANBA, MAPDA, NAGA, NAGK, NAGLU, NCCRP1, NEU1, NEU2, NEU3, NEU4, NGLY1, NT5C, NT5C1A, NT5C1B, NT5E, NT5M, NUDT1, NUDT15, NUDT18, NUDT3, NUDT4, OVGP1, PDE2A,
PDE4A, PDE4B, PDE4C, PDE4D, PDE5A, PDE8A, PDE8B, PDE9A, PFKL, PFKM, PFKP, PGAM1, PGAM2, PGK1, PGK2, PGLYRP1, PGLYRP2, PKLR, PKM, PNP, RENBP, SAMHD1, SGSH, SLC9A1, SPAM1,
STAB2, STT3B, TGFB1, TPI1, UCP2, UPP1, URAD, XDH

GO term: carbohydrate derivative catabolic process
The chemical reactions and pathways resulting in the breakdown of carbohydrate derivative.
Identifier: GO:1901136
Synonyms: carbohydrate derivative breakdown; carbohydrate derivative catabolism; carbohydrate derivative degradation
Parent terms: is a catabolic process; is a carbohydrate derivative metabolic process
Child terms with annotated genes: aminoglycan catabolic process (22); glycoprotein catabolic process (30); lipopolysaccharide catabolic process (1); ribonucleotide catabolic process (103); glycolipid catabolic process (14); glycerol-3-phosphate catabolic process (2); amino sugar catabolic process (10); deoxyribose phosphate catabolic process (17); glycosyl compound catabolic process (15)
